Transcription factor: THAP2 (THAP domain containing 2)
Species: Homo sapiens
Database: ChEA3 tissue library, liver
Content: genes co-expressed with the factor in samples of this tissue

Co-expressed genes (300):
SNHG28, CFTRP1, LRRC34, RP11-250H24.6, ANKRD26P3, RP4-592A1.2, RDM1, RPS29P26, ELOCP15, ELOCP8, RP6-159A1.2, TAAR8, AC007000.10, RPL39P31, B3GNTL1P2, RP11-396C23.3, KIRREL2, COX5BP2, RP11-472E5.3, CTC-273B12.7, RP11-679I18.4, RP11-341B24.3, C1orf52, XXYAC-YRM2136_A.2, ZNF350,
AC007237.2, RIMKLBP2, ABC7-42391500H16.4, TAF7L, TBC1D19, AC113404.1, TVP23B, RAD51AP2, PACC1, BOLA3P1, RP11-62J1.3, METTL25, ARB2A, SLC25A53, DUSP11, TBK1, RP11-156P1.2, EPPIN-WFDC6, UBE2J1, RP11-536C10.12, ZSCAN5C, RP11-638I2.10, RINT1, PIGUP1, CEP162,
CACNG5, ARL8B, ZNF317P1, KRTAP10-10, ATF2, ETAA1, TBC1D15, JRKL, RBM48, ING3, BET1, WDR20, MAP3K8, ATG5, TRBV26, ALKBH1, TNFAIP8, BCAS2, RAB8B, NCK1, ARL17B, RP1-13D10.2, AGBL3, TMX1, EAF2,
SDE2, C2orf76, RPS26P21, RLIG1, RP11-760D2.12, GNPDA2, RP11-55K22.2, THAP1, KNOP1P1, RPA2, TRAPPC2B, CRACDL, SRFBP1, GPATCH11, PIGF, ARL6IP6, PSTK, TSNAX-DISC1, WDR41, ENOX2, BLZF1, UTP25, TRNT1, UBXN2A, ZNF354A,
MAP3K5, YAE1, RP11-626I20.1, ZNF565, RP11-358D17.1, ZNF595, LSM3P4, MTND4P14, TAF7, PDK3, RBM7, RP1-34B20.19, ABHD17B, TRAJ10, GOLGA7, TTC33, PIK3CG, SACM1L, RP11-366M4.11, RP11-427E4.1, ATPSCKMT, CALM2P2, NSMCE3, RP11-474D14.2, FXNP2,
ZW10, ZMYM5, PIBF1, RP11-13A1.2, AC231657.1, AC138517.6, CHIC2, GIN1, RPL39P29, HSPE1P21, LZTFL1, SNRPEP9, SP4, DYNLT2, BCLAF1P2, RP11-6C10.1, MSANTD3, AC107982.4, KATNA1, RP11-438N5.4, GOLT1B, CNOT8, RP11-570P14.1, ANKAR, ATF1,
CCDC59, CTD-2533K21.2, ESCO1, TRAJ14, RSBN1, NPM1P18, RPSAP20, TAF13P2, CAPZA1, ERGIC2, B3GALNT1P1, PEX2, SPRTN, PHB1P10, RP11-395G17.1, ZNF689, STXBP3, SLC15A4, VAMP4, PNPLA8, WTAP, RP11-632K20.7, RP3-382I10.3, GS1-304P7.1, RP3-406A7.5,
LIPN, BIN2P1, PPIL4, CTC-471J1.10, LL0XNC01-116E7.5, COPS8, EIF1B, ATP6V1E2, TRAJ45, SNRPGP12, KBTBD3, POLE3, MZT1, RO60, AC000362.1, RP11-640B6.1, RP11-54F2.1, CTA-292E10.7, MEMO1, MYL6P4, MDFIC, SNX3, OR13C7, RP11-140C5.3, CYCSP1,
RP11-111K18.1, STARD3NL, GLIPR1L1, ACTR6, RP5-934G17.6, MTATP6P19, RNF133, APLF, KCNH1, COMMD8, LAMTOR3, RP11-213G2.3, SCLT1, RAB21, ATG12, FCGR1BP, ATP5MGP6, OR9A3P, TRIM61, TM2D1, SELENOT, CDKN2AIP, OR2K2, DIMT1, HBP1,
ZBTB6, TRAFD1, GOLGA5P1, RPL23AP92, ZBTB41, BCAP29, PHOSPHO2, SAV1, RP11-457P14.6, CTD-2272G21.2, PIGK, P2RY10, RPS15AP11, ABI1, AP002381.2, NIM1K, PPP2R3C, SEPTIN14, GPR33, NECAP1P2, ZUP1, CSNK1G3, RAB9B, LARP1BP2, GGPS1,
RP4-576H24.4, RP11-123C5.5, IFT81, COPS4, AMD1P2, RP11-108M11.3, ADPRM, SEPTIN7, SRP68P3, AC083899.3, ATP6V1D, RP11-805L22.2, ACTR3, RP11-485C11.1, TMEM60, AC002553.4, DCK, NAMPT, TIFA, AC011998.2, CCDC82, TVP23C-CDRT4, METTL18, SRR, TMSB4XP2,
AP3S1, TRIP11, RP11-109L13.1, RCHY1, RP5-1166A24.1, THAP5, DOK1, MKRN2, DAZ2, AK9, ZCCHC10, MOB3A, PP2D1, RPL21P50, MTPN, AC093166.2, CTD-3187F8.15, MCTS2, CNOT4, DAZ4, RAP1B, POC5, NEDD1, ZNF800, POC1B
